# plant ovule morphogenesis

Organism: Arabidopsis thaliana
Source: Gene Ontology annotations
Aspect: biological process
Evidence codes: IMP mutant phenotype

The process in which the anatomical structures of the ovule are generated and organized. The ovule is the structure in seed plants enclosing the female gametophyte, and is composed of the nucellus, one or two integuments, and the funiculus; it develops into the seed.

Genes annotated directly (2):
- DA1 (DA1): acts upstream of or within, IMP PMID:18483219
- PFS2 (Homeodomain-like superfamily protein): acts upstream of or within, IMP PMID:15058443

Identifier: GO:0048482
Parent terms: is a developmental process involved in reproduction; is a post-embryonic plant morphogenesis; is a plant organ morphogenesis; part of carpel morphogenesis; part of plant ovule development
